# spondylocostal dysostosis 3

Organism: Drosophila melanogaster
Source: Alliance of Genome Resources disease annotations
Evidence codes: IEA electronic annotation

A spondylocostal dysostosis that has material basis in homozygous or compound heterozygous mutation in the LFNG gene on chromosome 7p22.3.

Associated genes (1):
- fng (fringe): implicated via orthology, IEA based on LFNG (Hsa)

Identifier: DOID:0112361
Synonyms: SCDO3; spondylocostal dysostosis 3, autosomal recessive
Parent terms: is a Spondylocostal Dysostosis, Autosomal Recessive
